# Memory CD8+ T cell, Blood, Breast Cancer

Organism: Homo sapiens
Source: CellMarker 2.0
Tissue: Blood
Condition: Breast Cancer

Marker genes (6):
- CCL5 (C-C motif chemokine ligand 5): experiment (PMID 35403824)
- CD69 (CD69 molecule): experiment (PMID 35403824)
- CXCR4 (C-X-C motif chemokine receptor 4): experiment (PMID 35403824)
- GZMK (granzyme K): experiment (PMID 35403824)
- KLRG1 (killer cell lectin like receptor G1): experiment (PMID 35403824)
- TRGC2 (T cell receptor gamma constant 2): experiment (PMID 35403824)

Cell Ontology: CL:0000909
Papers: Landscape of the Peripheral Immune Response Induced by Local Microwave Ablation in Patients with Breast Cancer. Advanced science (Weinheim, Baden-Wurttemberg, Germany) 2022 (PMID 35403824)
